NCIH1568
Homo sapiens, Harmonizome dataset CCLE Cell Line Gene Expression Profiles

disease: adenocarcinoma; non-small cell lung cancer (lung primary) (Cell Line Ontology, CLO_0008001)

Set type: cell line
Association: gene-cell line associations by differential expression of gene across cell lines
Measurement: gene expression by microarray

High expression (222):
LINC01555, EFNA1, BZW2, MORN3, LGALS13, IGF1R, PCID2, ALG10B, CGA, SLF1, RHOV, ICMT-DT, TCIM, TAB3, ARIH1, GPR27, VIT, NR4A3, SLC27A6, MAN1B1, BBS4, TARS3, MAFK, PHF20, RDX,
MOB3B, AKTIP, GPR37, SF3B4, DUSP16, ZWILCH, GRAMD2A, RETREG1, VGLL3, TINCR, SLC35F6, PHKG1, TUFT1, ZNF331, INSL4, DEGS1, RNF217, SGF29, SPTSSA, P2RX4, ENDOU, DAG1, LATS2, NRK, OTUD7B,
RHOB, ADPGK, SEZ6L, LOC100128653, FIGNL1, VWA5A, KRT83, KRT80, PSG9, CEBPD, PRPF18, OPN3, CTBS, ADAMTSL4, SRRM5, IQGAP1, ENSA, SLC25A45, HSPA14, CITED4, CHMP2B, CSTL1, SLC1A6, TRPC6, ZNF765,
PISD, CLIP1, MUTYH, PCDH7, KCNK15, LOC100129034, MT1F, TMED4, ALPP, RIPK2, PSG1, CIB4, LINC00294, LIMA1, PACSIN3, GABARAPL1, TEAD1, ALKAL2, TCEAL9, LRP2, SLC25A43, ZNRF2, ERP27, SLC44A2, CENPA,
PXDC1, CTPS1, NUDT5, SCARB1, ENOX1, CCDC51, TMED3, PSG3, LAPTM4A, RAP1A, ZFAND5, FAM174B, EIF2AK1, B4GALT4, BAG1, CHRD, RBM47, TCHH, HSPA2, CHD1L, CLN3, EPAS1, TCAIM, ZBTB7B, ANO6,
APH1A, CGN, LRP11, PRM1, TRIM29, SLC46A1, ATP11A, ATRAID, FLVCR2, BOLA1, SAPCD2, AAGAB, PSMD4, MTMR11, HPS5, EGFR, CCR3, IGF2BP3, INHA, GDPD5, CDC123, UPK1B, LOC100131691, COL4A5, PPCS,
LRPAP1, CD59, MCM10, B4GALNT1, RPL28, INTS14, TENT5A, CUL4A, CRACDL, VPS45, CD101, PRKAB2, NVL, CRYGC, CTNNA1, LAIR2, C1orf56, C1QTNF6, WWC3, HACD3, ZIC4, TMEM250, TADA2B, IRX2, MYPN,
ANXA9, LOC100506207, DNLZ, SLC5A6, PEX1, PSG2, BEND7, MESD, RXFP3, ADGRG6, NKAIN4, NR2F6, PSG4, SVIL, DPY30, FAM43B, SEM1, DTNB, SGPP1, SPNS1, PPP2R3A, CDC42SE1, TERB1, SLC16A4, CDK1,
BCL7B, GREM2, GJA5, C11orf71, SLC6A2, SEPHS1, EFNA4, B4GALT1, ECEL1, AKAP9, P2RY6, TMEM179B, CASQ2, POLR3C, MYO6, PSMD7, ZG16, SEC61A2, FOXB1, EML2, SFRP1, RASSF10

Low expression (131):
TBC1D23, ZBTB11, RXFP1, DCAF4L1, NSUN3, TOMM70, SYNRG, STK11, AXDND1, LRRC20, ATP11C, TRMT10C, NXPE3, CLUH, PHF1, FOXN1, KIF21B, VPREB1, NIM1K, LOC100130458, TFB2M, OR51E1, HEPACAM2, IL36A, FUT8,
LOC100505501, CCR2, NLRP7, ST8SIA5, MPPED1, PF4V1, SUFU, VAMP4, IMMT, CXCL13, PAK3, POMT1, SLC17A3, ARHGEF2, ARL13B, IL33, SPOP, DLD, RIMBP2, RBFA, FRG1, ROPN1, THRA, PITRM1, CPXCR1,
TSEN15, SLC13A1, DNAH12, LOC100131655, GRIK2, NDUFS2, OR8B2, CLDND1, ATP5F1A, CPOX, UBE2U, DGLUCY, CNTLN, COG5, BMP10, MAP3K19, RMC1, GRM5, AARSD1, ZSCAN23, COPG2, SENP7, TRAPPC11, CCDC141, MYOZ2,
LOC400940, ADGB, KATNB1, RRN3P2, BPGM, ASCL1, FMR1NB, IL40, LOC283038, SMARCA4, PDZRN4, MYO1H, PSMA8, EGR3, GTPBP4, AGK, RTL3, SCP2D1, COPS7B, FAM161B, ADGRV1, TSC22D3, LOC93432, RNMT, MMAA,
LIPC, TRIM37, ANKRD12, WDR7, ATP1B4, RPA4, EFCAB12, CD68, ICAM5, WDR86, CLDN14, KRTAP4-8, FAHD2A, KIF17, KCTD17, MAMDC2, KYAT1, BTBD16, TBX21, OR51B4, LRTM3, PROC, PLA2G4C, ZNF80, INO80C,
RIMOC1, OSBPL7, DCANP1, CRYGA, RASL11B, MOG
